# egg coat

Organism: Sus scrofa
Source: Gene Ontology annotations
Aspect: cellular component
Evidence codes: IBA biological aspect of ancestor; IEA electronic annotation; ISS sequence or structural similarity

A specialized extracellular matrix that surrounds the plasma membrane of the ovum of animals. The egg coat provides structural support and can play an essential role in oogenesis, fertilization and early development.

Genes annotated directly (3):
- ZP3 (zona pellucida glycoprotein 3): is active in, IBA | located in, IEA; ISS
- ZP2 (zona pellucida glycoprotein 2): is active in, IBA | located in, IEA; ISS
- ZP4 (zona pellucida glycoprotein 4): is active in, IBA | located in, ISS; IEA

Identifier: GO:0035805
Parent terms: is a specialized extracellular matrix
